Organism: Homo sapiens
Source: Harmonizome dataset ChEA Transcription Factor Binding Site Profiles
Set type: transcription factor binding site profile
Association: gene-transcription factor binding site profile associations from low-throughput or high-throughput transcription factor functional studies
Measurement: association by data aggregation

Genes (856):
AAR2, AASDH, ABCA1, ABCB10, ABCF1, ABHD14A-ACY1, ABHD17A, ABTB1, ACOT13, ACTN4, ADA2, ADAM28, ADAM8, ADAMTS16, ADARB1, ADGRA2, ADGRG3, ADPRS, ADRA1A, AGAP3, AGO1, AHNAK, AKAP9, ALDH1A3, ALDH1L1,
ALOX5AP, AMZ1, ANGPT2, ANGPTL2, ANKRD35, ANO5, ANP32E, ANXA2R, AP4M1, AP5S1, APC, APOL5, APP, ARAP3, ARB2A, ARF3, ARHGEF12, ARHGEF4, ARID1B, ARID2, ARL3, ARRDC3, ASAP1, ASB1, ASPG,
ATAD2, ATG2A, ATG7, ATP5MJ, ATP6V0E1, ATP6V1C2, ATPAF2, ATXN2L, AUH, AZI2, BACH2, BAG6, BAIAP3, BANP, BCAP31, BCAR1, BCL3, BCLAF1, BCOR, BCR, BHLHE40, BIRC6, BLOC1S4, BMP10, BNIP3L,
BORCS5, BRD3, BROX, BTBD1, BTBD10, BTF3P12, BTF3P7, C12orf57, C15orf61, C16orf46, C20orf144, C2orf42, CABIN1, CACNA1C, CACUL1, CALML4, CAMKK1, CAMKMT, CAPNS1, CAPZA2, CARD10, CATSPER1, CBARP, CBLL1, CBX4,
CBX6, CBX7, CBX8, CCDC117, CCDC159, CCDC28A, CCDC50, CCND3, CCNT1, CCT8L1P, CD55, CDC42EP1, CDC45, CDH17, CDK13, CDK2AP2, CEBPB, CENATAC, CENPC, CEP43, CERK, CERT1, CFAP92, CHAC1, CHD3,
CHIC2, CHP1, CHPF, CIB4, CIC, CITED2, CLASP2, CLBA1, CLIC4, CLN8, CLTC, CLUH, CLXN, CNOT8, CNPPD1, COA1, COL6A3, CORO2B, CP, CPA1, CPA5, CPEB2, CPQ, CRABP1, CRBN,
CREBL2, CRELD2, CRISPLD1, CRTC2, CRY2, CSAD, CSNK1G2, CSNK2B, CSRNP1, CTAGE14P, CTBP1, CTDSP2, CTF1, CTIF, CTNNBL1, CUL7, CUTC, CXCL12, CYC1, CYCS, CYP26B1, CYP27C1, CYP7B1, CYSTM1, DACT3,
DAZAP2, DCP1B, DDIT4, DDX20, DENR, DEPTOR, DHRS3, DHTKD1, DHX33, DIABLO, DIP2C-AS1, DISC1, DNAJB6, DNAJC6, DNMT3A, DOCK5, DPYSL2, DRAP1, DSCC1, DTNBP1, DUSP10, DUSP11, DUSP14, DUSP4, DYNLT5,
EBF3, ECE1, ECI1, EEF1E1, EEF2K, EGFL7, EHBP1L1, EIF2B3, EIF2D, EIF4B, EIF4EBP1, EIF4EBP2, ELF4, ELN, ELOA, ELOVL6, ELP5, EML4, ENG, EPAS1, EPC2, EPM2A, ERLEC1, ETF1, ETNK1,
ETS1, EXO1, EXT1, EYA1, FAM135A, FAM167A, FAM43A, FAM53B, FAM86C2P, FAM8A1, FANCE, FAR1, FBRS, FBXO32, FCGR2A, FCHO2, FCN2, FEZF1, FGD2, FGD5, FGFRL1, FIBP, FIS1, FKBP5, FKBP9,
FLT4, FLYWCH1, FNBP4, FNTA, FOXO3, FOXP1, FOXP4, FRAT1, FRAT2, FTH1, FTL, FUBP1, FZD9, GAL, GALNT15, GAPDHP71, GARIN4, GAS1, GAS2L1, GDF6, GEMIN5, GEMIN8, GGA2, GGCX, GGNBP2,
GJD2, GLRX2, GNA12, GNB1, GNB2, GNG4, GNL2, GOT2, GPC4, GPR146, GPSM1, GRB7, GSG1, GSR, GSTA4, GSTP1, GTPBP1, GTSE1, GUCA1B, GXYLT1, H2AC6, H2AZP1, H3-3A, HARBI1, HBP1,
HDDC2, HEBP2, HECW2, HENMT1, HES1, HEY2, HGF, HIBADH, HLX, HMGB2, HMOX2, HS3ST4, HSF2BP, HSPA8, HTR2A, HUS1, HVCN1, HYAL3, IBA57, ICE2, ICOSLG, IDH3G, IFNGR2, IFT70A, IGF2BP3,
IGHV1OR21-1, IGSF21, IL1R1, IL31RA, ILK, ING3, INHBA, INO80C, INO80E, INPP5K, INSC, INSIG2, INSRR, IRAG1-AS1, IREB2, IRF2BP2, IRF2BPL, IRF6, ITGB5, ITPKB, JADE2, JPH1, JUP, KAT2B, KAT6A,
KCNT2, KCTD20, KDM3B, KIZ, KLF10, KLF15, KLF9, KLHDC10, KLHDC2, KLHDC3, KPNB1, KRI1, KRT18, KRT7, KXD1, LAGE3, LAMTOR1, LAP3, LASP1, LCTL, LDLRAD3, LDLRAD4, LHCGR, LHFPL6, LIF,
LIN54, LINC00173, LINC00324, LINC03040, LMO2, LNPEP, LNPK, LNX1, LPIN1, LRRC15, LRRC27, LRRFIP2, LRRK1, LTAP1, LZTS1, MACIR, MAFK, MAN2A2, MAP3K13, MAP3K8, MAPRE2, MAST2, MASTL, MBD5, MBOAT7,
MCM4, MEIS1, MEIS2, MEMO1, MEPCE, METTL25, METTL27, METTL8, MFN2, MFNG, MID1IP1, MIDEAS, MIOS, MIR100, MIR1204, MIR1208, MIR1289-2, MIR1301, MIR139, MIR151A, MIR1538, MIR1913, MIR193A, MIR199A1, MIR33B,
MIR422A, MIR483, MIR548C, MIR550A1, MIR598, MIR612, MIR619, MIR629, MIR642A, MIR656, MIR661, MIR766, MKRN1, MLN, MMP16, MMUT, MN1, MNT, MOSPD1, MRPS28, MTA2, MTCH1, MTF2, MTHFR, MTMR14,
MUC2, MYC, MYO16, MYO1B, MYT1, NAA20, NABP1, NADK2, NAP1L5, NARF, NCOA3, NCOR2, NCS1, NDFIP2, NDRG1, NDUFS2, NDUFV2, NECAP2, NEK1, NES, NFATC2, NFIA, NFKB1, NKD2, NOCT,
NPM1P6, NR1D1, NR2F1, NR3C1, NRSN2, NTMT1, NUGGC, NUP133, NUP58, NUPR1, OGA, OGFOD2, OGT, OMA1, OPALIN, ORAI1, OSBPL2, OSBPL6, OSTN, OTUD1, PABPC1, PAFAH2, PAPPA, PARD6A, PARP1,
PARP14, PCBP2, PCDH1, PCMT1, PCMTD1, PDE3B, PDGFC, PDGFRB, PDGFRL, PDIA3, PDIA5, PDK1, PDK4, PDS5A, PEDS1-UBE2V1, PFDN4, PFN3, PGAP1, PGK1, PGPEP1L, PHF3, PHIP, PHLPP1, PHPT1, PIDD1,
PIERCE1, PIGP, PIK3IP1, PIM3, PIP4K2A, PITRM1, PKM, PKNOX1, PKP1, PLA2G4A, PLB1, PLEKHM3, PLK3, PLTP, PLXDC2, PLXNA2, PNRC1, POU3F3, PPIF, PPM1D, PPM1G, PPOX, PPP1CC, PPP1R21, PPP1R35,
PPP1R3D, PPP2R5B, PPP4C, PRDX4, PRDX6, PRKAG2, PRKAR2A, PRKCD, PRKCE, PRKRIP1, PRMT3, PRRT3, PRSS55, PSAP, PSMA1, PSMA7, PSMD3, PSMG4, PTBP3, PTP4A2, PTPN14, PUM1, PURB, PXDN, PYCR2,
PYROXD2, R3HDM4, RAB6A, RAB7A, RABGEF1, RAD21, RADX, RAI14, RALGDS, RAP2A, RARS1, RASA3, RASGEF1A, RBBP8, RBFOX2, RBM17, RBM22, RBM45, RBPJ, RC3H1, RFC2, RFESD, RFK, RFXAP, RHOB,
RICTOR, RIOK3, RLF, RLIM, RNA5SP146, RNA5SP194, RNA5SP372, RNA5SP394, RNA5SP428, RNA5SP88, RNA5SP89, RNF11, RNU2-3P, RNU6ATAC2P, RNY4P10, RNY4P16, RPIA, RPL23AP4, RPL3P6, RPL7L1, RPRD1A, RPS26P11, RPS27L, RRM2B, RSAD1,
RSBN1L, RTKN, RUNX1T1, RUSC2, S100A16, SAP30, SAR1A, SBF2, SCARA5, SCARB1, SCLT1, SCOC, SCX, SDK2, SEC13, SECISBP2, SEM1P1, SEMA3E, SEMA4C, SEMA5B, SEMA7A, SEPSECS, SERINC2, SERINC3, SERPINE1,
SERTAD2, SESTD1, SF3A3, SFXN1, SH3BP5L, SH3D19, SH3TC1, SIDT2, SIGLEC9, SKIDA1, SKIL, SLC10A3, SLC12A6, SLC16A1, SLC19A1, SLC22A4, SLC25A16, SLC25A45, SLC29A4, SLC2A4RG, SLC2A9, SLC35B3, SLC38A10, SLC44A3, SLC66A1,
SLC6A19, SLC6A6, SMAD3, SMAD7, SMIM14, SMIM24, SMOX, SMPDL3A, SNAI2, SNORD83B, SNRPA1, SNRPE, SNU13, SOCS2, SOCS6, SORL1, SOX12, SP3, SPACA3, SPAST, SPATA2, SPATA2L, SPCS2, SPOP, SPRED2,
SPRY1, SPRY2, SPRYD7, SPTY2D1, SQSTM1, SREBF2, SRP72P2, SRSF7, SSU72, STAG2, STAMBPL1, STARD4, STARD5, STAT3, STAT4, STK17A, STK38, STK40, STOML1, STX18, SUB1, SUN2, SUPT3H, SUSD2, SYNCRIP,
SYNJ2, TAB1, TACC2, TAF4, TARBP1, TBC1D15, TBC1D19, TBL1X, TBPL1, TBX15, TCEA2, TCP10L, TEAD3, TENT5A, TFDP2, TFPI, TFR2, TGFBR2, TGFBR3, TGM2, THBS1, TIAM2, TIGAR, TIMM9, TIMP2,
TM2D3, TM9SF3, TMEM127, TMEM170A, TMEM222, TMEM41A, TMEM41B, TMEM44, TMEM50B, TMSB4XP8, TNFRSF10B, TNFRSF1A, TNFSF8, TNPO1, TNRC18, TNS1, TNS3, TOB2, TONSL, TPCN1, TPGS1, TPRG1, TPRG1L, TPST1, TRA2B,
TRAPPC10, TRHR, TRIM23, TRIM27, TRIM55, TSC1, TSC22D4, TSFM, TSHZ3, TSKU, TSLIG3B, TUT1, TXN2, TYRO3, TYW5, UBA52P6, UBA6, UBALD1, UBALD2, UBASH3B, UBB, UBE2B, UBE2Z, UBE3C, UBL7,
UGP2, UHRF1, ULK1, UNCX, USH2A, USP25, VAPB, VARS1, VAV2, VCPKMT, VIRMA, VPS13D, VPS18, VPS37B, VPS41, WDFY1, WDR35, WDR37, WDR48, WNT10A, WNT7B, WSB1, WWC1, XPO7, YIPF4,
YPEL5, YTHDC1, YWHAB, YWHAQ, YY1, ZBTB2, ZBTB33, ZBTB46, ZBTB7B, ZER1, ZFAND3, ZFX, ZHX1, ZMIZ1, ZMPSTE24, ZNF277, ZNF282, ZNF33B, ZNF395, ZNF407, ZNF425, ZNF692, ZNF697, ZNF704, ZNF710,
ZNF839, ZNHIT1, ZNHIT3, ZNRF3, ZSWIM4, ZZEF1

Set: FOXP2-23625967-PFSK-1 AND SK-N-MC-HUMAN
Study: PMID:23625967
